Organism: Homo sapiens
Source: Probes & Drugs

Targets (7):
- KDM4E (lysine demethylase 4E): biochemical pActivity 4.65
- KMT2A (lysine methyltransferase 2A): biochemical pActivity 4.4
- MAPT (microtubule associated protein tau): biochemical pActivity 4.5
- MEN1 (menin 1): biochemical pActivity 4.4
- POLB (DNA polymerase beta): biochemical pActivity 4.15
- PTPN11 (protein tyrosine phosphatase non-receptor type 11): biochemical pActivity 4.65
- RECQL (RecQ like helicase): biochemical pActivity 4.8

Compound: WAY-350318
